Organism: Homo sapiens
Source: Harmonizome
curated annotations of genes with biological processes

determination of pancreatic left/right asymmetry: CCDC39, CCDC40, DNAAF1, NPHP3, ZIC3
  Determination of the asymmetric location of the pancreas with respect to the left and right halves of the organism. (Gene Ontology, GO_0035469)
cellular response to antibiotic: CRIP1, MDM2, MEF2C, RPL17, TP53
  Any process that results in a change in state or activity of a cell (in terms of movement, secretion, enzyme production, gene expression, etc.) as a result of an antibiotic stimulus. An antibiotic is a chemical substance produced by a microorganism which has the capacity to inhibit the growth of or to kill other microorganisms. (Gene Ontology, GO_0071236)
regulation of lung ciliated cell differentiation: FOXJ1, IL13, TP73
  Any process that modulates the frequency, rate or extent of lung ciliated cell differentiation. (Gene Ontology, GO_1901246)
regulation of Schwann cell proliferation: DICER1, RNF10, SKI
  Any process that modulates the frequency or rate of multiplication or reproduction of Schwann cells, resulting in the expansion of their population. Schwann cells are a type of glial cell in the peripheral nervous system. (Gene Ontology, GO_0010624)
cellular response to norepinephrine stimulus: APLP1
  Any process that results in a change in state or activity of a cell (in terms of movement, secretion, enzyme production, gene expression, etc.) as a result of a norepinephrine stimulus. Norepinephrine is a catecholamine that has the formula C8H11NO3; it acts as a hormone, and as a neurotransmitter in most of the sympathetic nervous system. (Gene Ontology, GO_0071874)
D-amino acid catabolic process: AOC1, DDO
  The chemical reactions and pathways resulting in the breakdown of D-amino acids, the D-enantiomers of amino acids. (Gene Ontology, GO_0019478)
cell proliferation in external granule layer: ATF5, RORA, SHH
  The multiplication or reproduction of neuroblasts resulting in the expansion of a cell population in the external granule layer of the hindbrain. The external granule layer is the layer that originates from the rostral half of the rhombic lip in the first rhombomere. (Gene Ontology, GO_0021924)
regulation of timing of anagen: SPINK5
  Any process that modulates the frequency, rate or extent of anagen, the growth phase of the hair cycle. (Gene Ontology, GO_0051884)
detection of nodal flow: PKD1L1, PKD2
  The series of events by which an endogenous stimulus is received by a cilium on a cell and converted to a molecular signal contributing to left/right asymmetry. (Gene Ontology, GO_0003127)
opsin transport: KIF3B
  The directed movement of an opsin (a G-protein coupled receptor of photoreceptor cells) into, out of or within a cell, or between cells, or within a multicellular organism by means of some agent such as a transporter or pore. (Gene Ontology, GO_0036372)
glycerolipid biosynthetic process: CLN3, FAR1, HDHD5
  The chemical reactions and pathways resulting in the formation of glycerolipids, any lipid with a glycerol backbone. (Gene Ontology, GO_0045017)
negative regulation of I-kappaB phosphorylation: SIRPA
metanephros morphogenesis: FOXJ1, PAX2, PKD2, WNT7B
  The process in which the anatomical structures of the metanephros are generated and organized. (Gene Ontology, GO_0003338)
neuronal stem cell division: POFUT3
  The self-renewing division of a neuronal stem cell. (Gene Ontology, GO_0036445)
positive regulation of protein autoubiquitination: LRRK2, MTA1, RBX1
  Any process that activates or increases the frequency, rate or extent of protein autoubiquitination. (Gene Ontology, GO_1902499)
regulation of trophectodermal cell proliferation: IGF1
cytotoxic T cell differentiation: CD8A
  The process in which a relatively unspecialized T cell acquires specialized features of a cytotoxic T cell. (Gene Ontology, GO_0045065)
negative regulation of tubulin deacetylation: BEX4, MAPT, PRKAA1, PRKAA2, TPPP
L-methionine biosynthetic process: BHMT, BHMT2
  The chemical reactions and pathways resulting in the formation of L-methionine, the L-enantiomer of (2S)-2-amino-4-(methylsulfanyl)butanoic acid. (Gene Ontology, GO_0071265)
negative regulation of urine volume: ADCY6, AVPR2
  Any process that decreases the amount of urine excreted from the body over a unit of time. (Gene Ontology, GO_0035811)
kidney morphogenesis: LRRK2, NPHP3, PPP3CA, PRKX, SOX4, WNT7B
  Morphogenesis of a kidney. A kidney is an organ that filters the blood and excretes the end products of body metabolism in the form of urine. (Gene Ontology, GO_0060993)
regulation of constitutive secretory pathway: RAB27A, RAB33B
  Any process that modulates the frequency, rate or extent of constitutive secretory pathway. (Gene Ontology, GO_1903433)
trachea development: BMP4, FOXF1
  The process whose specific outcome is the progression of a trachea over time, from its formation to the mature structure. The trachea is the portion of the airway that attaches to the bronchi as it branches. (Gene Ontology, GO_0060438)
antibacterial innate immune response: DEFB135, MARCHF2, MPEG1, TFEB, UMOD
cellular response to oleic acid: DGAT2
  Any process that results in a change in state or activity of a cell (in terms of movement, secretion, enzyme production, gene expression, etc.) as a result of an oleic acid stimulus. (Gene Ontology, GO_0071400)
xylulose metabolic process: DCXR, XYLB
  The chemical reactions and pathways involving xylulose, the ketopentose threo-2-pentulose. (Gene Ontology, GO_0005997)
UTP metabolic process: AK4, CAD, ENTPD7
  The chemical reactions and pathways involving UTP, uridine (5'-)triphosphate. (Gene Ontology, GO_0046051)
endothelial cell fate commitment: NR2F2, PDPN, PROX1
  The commitment of a cell to an endothelial cell fate and its capacity to differentiate into an endothelial cell. (Gene Ontology, GO_0060839)
flavin adenine dinucleotide biosynthetic process: FLAD1
  The chemical reactions and pathways resulting in the formation of flavin adenine dinucleotide, which acts as a coenzyme or prosthetic group of various flavoprotein oxidoreductase enzymes. (Gene Ontology, GO_0072388)
retinal ganglion cell axon guidance: ALCAM, EPHB1, NELL1, PTPRM, ROBO2, SLIT2
  The process in which the migration of an axon growth cone of a retinal ganglion cell (RGC) is directed to its target in the brain in response to a combination of attractive and repulsive cues. (Gene Ontology, GO_0031290)

Collection: GO Biological Process Annotations 2023
